Coloboma
Homo sapiens, Harmonizome dataset DISEASES Text-mining Gene-Disease Association Evidence Scores 2025

An eye disease characterized by missing pieces of tissue in structures that form the eye, such as the iris, retina, choroid or optic disc. (Human Disease Ontology, DOID_12270)

Set type: disease
Association: gene-disease associations from automated text-mining of biomedical literature
Measurement: association by text-mining

Genes (758):
CHD7, PAX2, PAX6, VAX2, VSX2, OTX2, TMEM67, VAX1, FOXE3, MAB21L2, GDF6, TCOF1, CC2D2A, PIGL, STRA6, RPGRIP1L, CEP290, SHH, AHI1, TMEM216, PITX2, SIX3, NPHP1, SRD5A3, ALDH1A3,
OFD1, CPLANE1, PROKR2, FOXC1, ABCB6, SOX2, TFAP2A, ACTG1, PUF60, BMP4, SIX6, ARL13B, PORCN, SEMA3E, GDF3, MKS1, ATOH7, KIAA0586, TMEM237, SNAP25, POLR1D, TENM3, SMOC1, ANOS1, TCTN2,
MAB21L1, CRYAA, EYA1, KIF7, TCTN3, SOX10, PRDM13, CRYBA4, CDON, FGF8, IQCB1, FRAS1, SALL2, FREM1, RAX, TBX1, BMP7, CRX, ZIC2, MITF, PITX3, HS6ST1, CDH7, FZD5, HESX1,
FREM2, SALL1, TCTN1, CDH20, TMEM231, CLDN19, TBX5, GJA8, B9D2, CRYBB2, PACS1, MAF, PIGV, TMEM138, KMT2D, CHD8, CRYGD, ZNF503, RDH12, FGFR1, EFTUD2, PROK2, NPHP4, CRYBB1, CDH19,
SOX11, PTCH1, TBC1D32, PTCH2, TTC21B, B9D1, WDR37, DHX38, RARB, LHX2, AIPL1, VSX1, LCA5, ESX1, NSMF, PGAP2, RPGRIP1, GNRH1, GLI3, SCLT1, CHD9, HCCS, CYP1B1, HMX1, PAX3,
PRSS56, GUCY2D, PAX1, SMARCA4, RPE65, BFSP1, PDE6D, NMNAT1, CEP41, RHO, ALX3, MSX1, ALX1, PIGO, C5orf52, SIX1, TACR3, FOXN1, ARMC9, PRR12, C12orf57, FOXG1, RPGR, PQBP1, DOLK,
RERE, GLI2, NHEJ1, GNRHR, SMARCA2, PTK6, IFT172, CSPP1, BEST1, YAP1, SDCCAG8, B3GLCT, TRIM8, NPHP3, CECR2, CTNNB1, CRYBA1, SEMA3A, GJA3, INVS, FZD4, SOX3, OTX1, SMAD9, KISS1R,
NR2E3, ELP4, FOXD3, SOX9, POU4F2, CRYBB3, TBX2, FBN1, ZNF408, POLR1B, CNGB3, IL17RD, C2CD3, TULP1, WT1, DCDC1, TAC3, CLDN16, GPR143, HYLS1, PAX9, POLR1C, FLRT3, IFT80, PDE6H,
NR2F2, IMMP1L, ABCA4, CHD6, CYP26A1, FGFR2, KDM6A, NR2F1, SIX5, ZIC1, PRPH2, NDP, FGF3, CRYGS, FGF17, OCRL, ACTB, GLI1, LRAT, PIGM, MPDU1, CELSR2, FGF10, CRIM1, PIGW,
DNAJC24, PTPN11, SF3B4, NRBP2, ZIC3, FGF9, EYA2, CRYGC, SMARCA5, CEP120, EMX2, ISL1, SMO, BFSP2, POTEF, CNTLN, IFT88, GBX2, BBS1, BAZ1A, ARL3, DNAH8, IFT140, PRCD, FGF4,
DPM3, PIBF1, PRPF31, NTN1, PHC3, WDR19, DPM1, FOXF1, MSX2, USH2A, LMX1B, ADAMTS16, SRY, WDR35, SALL4, PIGT, PIGA, H3-5, H3C13, H3-4, SLC6A3, FAM161A, CHD4, H3C12, H3-3B,
CHD1, SLC38A8, FGF5, TMEM107, ZNF462, SMCHD1, WNT9B, BRPF1, MAB21L3, FBN2, TMEM98, KIAA0753, BBS2, TGFB1, JAG1, FGF20, RARG, ZNF703, POMT1, TBX3, FGF16, FGF6, FGF18, PIGG, FGF22,
PGAP3, ALG3, SUFU, SHOC2, KISS1, SPATA7, ALDH1A2, FGF7, SCRIB, PDE6C, TP53, CYP26C1, OLFM2, TFAP2B, CDH4, BBS4, PGAP1, MFRP, TBX6, FOXI3, ZDBF2, PIGK, WNT2B, CNNM4, KDM2B,
FEZF1, HOXB1, SMARCA1, NKX2-5, PIGB, FRMD7, ZEB2, PCARE, PDE6B, MPDZ, MEIS2, CHRD, CFC1, COL9A3, TEAD1, GATA4, POC1B, CEP164, CPAMD8, CNGA3, RD3, GNAT2, NEK8, RDH5, RARS1,
FLNA, TTC8, RBP4, POMT2, ATP6V1E1, WNT1, CREBBP, USH1C, ANKEF1, LTBP2, KIF3A, HNF1B, SOX4, FGFR3, ALMS1, PDE6A, NIPBL, SPECC1L, NODAL, NEUROD1, LHX4, PROP1, HS2ST1, LTBP3, DOLPP1,
POU3F4, CHD3, POMGNT1, ADAMTS17, PEX26, GJB2, TUBB3, EVC2, SOS1, ALX4, EFNB1, EP300, COL4A1, COL11A1, STXBP6, DLX5, POLR1A, PIGY, LAMB1, LRP5, SRCAP, BBS10, CRYBA2, FSHB, NRL,
LRP2, ZPR1, RARA, COL9A2, BMPR1A, CACNA1F, IHH, ROBO2, TBX20, CNGB1, ROM1, EYS, SH3PXD2B, GAPDH, FAT1, MECP2, DPM2, EFNB2, OPN1LW, CERKL, DMXL2, WNT8B, NEK9, SLC26A4, NEUROD4,
FOXD1, LHX1, LRP6, SIX2, TMEM17, COL2A1, SMARCC1, FKRP, PKHD1, TFEC, ZNF423, COL4A5, PIGQ, HOXA2, HAND2, TBL1X, MYO7A, DDX59, PACS2, COL4A4, GPR161, PTF1A, CAPN15, BBS12, PLXNA1,
POMC, AXIN2, FOXI2, POU4F3, LAMA1, DKK2, DHDDS, IFT43, MICAL3, ALG1, NKX2-2, NDST2, ARHGAP28, RAB28, KIF26B, FOXA2, DHODH, RP1L1, MYOC, ADAMTS10, GDF11, SNAI2, RYBP, DYNC2H1, ARID1B,
PGBD2, ALDH1A1, NR0B1, CDH23, CDH2, FKTN, GAS1, CRKL, COL4A3, MNX1, PLCB1, HSF4, DLX6, TMX3, RBP1, CRYAB, CYP26B1, IFT122, IGF1, ASXL2, RLBP1, IMPDH1, GFAP, CRYGA, FOXC2,
TBX22, FOXL2, DCT, TYR, TSPAN12, BANF1, HRAS, RDH10, LETM1, NAA10, BMP3, CITED2, INPP5E, RAX2, VPS35L, POU4F1, ADAMTSL4, PLXND1, SLC4A11, SLC24A5, PHACTR4, GLB1, SEMA7A, PIGC, RGR,
EMX1, CABP4, CCDC141, WDR11, PIGH, ARR3, ALB, BBS9, FRS2, ALG6, CDH17, SMC1A, TJP1, NOG, SLITRK5, SPRY4, KERA, KCNV2, ALG12, CCNQ, COL11A2, DRD5, KIF21A, SDR9C7, DOCK8,
FYCO1, NYX, KIFBP, RFX4, EXTL3, MMP19, MROH2A, PAXIP1, EPYC, OTUD4, PMM2, ALG2, TRPM3, RAB8A, RCVRN, ZFPM1, RAB3GAP1, KAT6B, SOX1, LHX3, TXNL4A, BMPR1B, DKK1, ADNP, LEF1,
PXDN, CHRDL1, GPAA1, SIX4, RDH8, IGSF10, SOX21, IFT57, TMEM114, LEFTY2, EGF, ARL6IP1, SMARCC2, TTLL5, RELN, RNF32, GRHL3, HMGB3, GLIS2, MBTPS2, NEK1, DHCR7, HOXA3, TTLL10, COL9A1,
LNX1, SFRP2, FAM149B1, P3H2, OPN4, WNT11, ALG11, H2BC21, PKD2, RASA1, ASCL1, LLPH, DRD4, NEUROG2, KIF3B, ZNF718, MYRF, POU5F1, NF1, WNT4, DLX2, EFNA5, MYO10, DISP1, ZFPM2,
H2AZ2, RBM8A, PRL, GDF1, HNF4A, NRAS, POMGNT2, DAG1, ZNF672, WDPCP, H2AC20, GDNF, H2AC18, MTOR, SOX8, ZIC5, MAPK9, CWC27, NSD2, VPS13B, TWF1, PDGFRA, IRF6, TUBA1A, CLDN10,
SAXO2, COQ8B, MAMLD1, RPS19, DICER1, CNGA1, TENM1, AFAP1L2, DPY19L3, NOTCH1, PAX8, FSCN2, BDP1, EHMT1, TP63, KRAS, ATOH1, TDRD7, OCA2, IMPG1, WDR5, ARL13A, KCNJ13, MPI, BCOR,
BDNF, PLCE1, GP1BB, RAB3GAP2, TYRP1, RAG1, LAMC1, SLC16A12, NDST1, KIF11, TUBA8, POLR3B, PROX1, RIMS1, PIGP, BBS5, SLIT3, COL8A2, CHD2, ASH2L, TULP3, NXNL1, FN1, ADAM9, MAB21L4,
DVL1, EAPP, CASP3, LGALS4, CCDC13, PAX7, CHST14, RDH11, PCDH15, ZNF595, SETD1A, BAZ1B, MYC, BBS7, CCDC22, FEZ2, NPHS1, NSD1, SNAP29, PAX4, RMP64, TGFB2, SLC25A18, ALG8, SMARCD3,
WNT7B, MAPK8, MYCN, MESP2, WNT3A, TIMM8A, SHISA2, SMARCE1, LHX8, CDX1, CPLX1, CEP83, MYH14, PHGDH, CCER1, SLF2, ISOC2, UMOD, TGIF1, RNF216, PKD1, BMP2, ACTC1, TP53TG3B, B3GAT3,
IFT54, FLVCR1, MMACHC, COX7B, CDHR1, INS, AKT1, DHH
